Organism: Caenorhabditis elegans
Source: WormEnrichr library Anatomic Associations WormBase 2018
Set type: genes associated with an anatomical structure

Genes (396):
aak-2, aakg-3, aakg-5, abtm-1, acp-2, act-4, adm-4, ags-3, aipl-1, akt-1, akt-2, alg-1, alg-2, apl-1, apm-3, arf-1, ari-1.1, asna-1, atx-3, B0507.1, bcat-1, bus-18, bus-2, cacn-1, cas-1,
catp-6, cccp-1, cdc-48.1, cdh-4, cdk-4, cdkr-3, ceh-14, ceh-39, ceh-45, ceh-79, cgef-1, cgt-3, chup-1, clec-223, clh-1, clhm-1, cnb-1, cnp-3, cnx-1, cox-6C, cpl-1, crh-2, cwc-15, cyd-1, cyld-1,
D2007.1, daf-12, daf-9, dbd-13, ddb-1, ddl-1, dgn-1, dhhc-10, dhhc-4, dhs-21, djr-1.2, dna-2, dnj-11, dock-11, doxa-1, dpy-23, dre-1, drr-2, duxl-1, dyn-1, ect-2, efl-2, egl-26, egl-36, egl-4,
egl-44, egli-1, ehbp-1, elp-1, emb-9, ephx-1, eri-1, evl-20, exc-5, exc-6, F26A3.7, F36A2.7, F36D3.4, F42A10.5, fasn-1, fbl-1, fkh-6, fkh-7, flcn-1, fli-1, fln-1, frh-1, frk-1, fshr-1, gap-3,
gck-3, ger-1, glb-10, glb-12, goa-1, gon-14, gpa-10, gpa-9, gsr-1, haf-3, hgrs-1, hlh-29, hlh-30, hmgr-1, hsp-16.2, hsp-25, hsp-4, hsp-43, ife-2, ife-4, iff-2, igcm-3, ina-1, ing-3, ins-15,
ins-17, ins-18, ins-21, ins-3, ins-4, ins-8, inx-10, inx-12, inx-13, inx-3, inx-5, ipla-1, ipp-5, itr-1, itx-1, jun-1, K08C9.2, kgb-1, lam-3, let-2, let-413, let-526, let-607, let-721, lev-11,
lfe-2, lgg-2, lim-8, lim-9, lin-12, lin-29, lin-3, lin-31, lir-3, lis-1, lit-1, lnkn-1, mab-23, magu-4, mboa-7, mcp-1, mec-15, memo-1, mett-10, mfb-1, mig-38, mir-52, mir-53, mir-58.1, mir-71,
mir-84, mlp-1, msp-10, msp-113, msp-142, msp-152, msp-19, msp-24, msp-29, msp-3, msp-31, msp-32, msp-33, msp-36, msp-37, msp-38, msp-40, msp-41, msp-42, msp-45, msp-46, msp-47, msp-48, msp-49, msp-50,
msp-51, msp-52, msp-53, msp-54, msp-55, msp-56, msp-57, msp-58, msp-59, msp-60, msp-61, msp-62, msp-63, msp-64, msp-65, msp-70, msp-71, msp-72, msp-74, msp-76, msp-77, msp-78, msp-79, msp-81, myrf-1,
nape-2, nas-19, nas-7, nas-9, nck-1, ncr-1, ncr-2, ndx-1, nemp-1, nfya-2, ngat-1, nhr-178, nhr-206, nhr-207, nhr-46, nhr-47, nhr-48, nhr-6, nhr-62, nhr-91, nid-1, nlp-13, nlp-18, nlp-19, nlp-20,
nlp-24, nlp-27, nlp-5, nlp-9, nono-1, nstp-4, num-1, octr-1, oga-1, orai-1, osm-11, ost-1, pad-2, pak-1, pan-1, par-3, pas-5, pat-12, pat-4, pat-6, pcm-1, pes-8, pfn-1, pfn-2, phy-2,
phy-3, pitr-1, pix-1, plc-1, plc-3, pmk-2, pmr-1, ppk-1, pptr-1, pqn-21, prkl-1, ptp-2, puf-9, R04F11.5, R12C12.6, R12E2.11, rab-10, rbpl-1, rer-1, rhgf-1, rhr-2, rict-1, rig-6, rin-1, riok-1,
rnf-121, rnp-9, rpn-10, rund-1, sacm-1L, sca-1, scm-1, sel-10, ser-3, seu-1, sid-5, skr-1, sma-9, smf-1, smim-14, smo-1, sms-1, snt-1, spv-1, sqv-4, srf-3, srgp-1, srp-6, ssp-19, sth-1,
stha-3, sti-1, stim-1, sup-17, sup-21, sup-24, sup-26, sup-28, sup-33, sup-37, sup-5, sup-7, swt-3, T01H3.3, T07F8.4, T10B11.6, T15B7.15, tag-123, tag-52, tag-77, tat-2, tat-4, tax-6, tiam-1, toca-2,
trd-1, tre-4, trpa-1, tsp-17, tth-1, ttr-51, tyra-3, ubq-2, ubxn-3, ufm-1, unc-112, unc-129, unc-31, unc-44, unc-57, unc-60, unc-64, unc-73, unc-78, unc-87, unc-94, upp-1, utx-1, vav-1, vha-7,
vps-18, vps-32.1, vps-33.1, vps-33.2, vrk-1, W09C5.1, wdr-5.1, wee-1.3, wnk-1, wts-1, Y56A3A.7, yap-1, yop-1, zfp-2, zip-4, ZK795.3, ZK813.3, zmp-2, ztf-16, ztf-2, zyx-1

Gene set: spermatheca(WBbt:0005319)
